Organism: Canis lupus familiaris
Source: miRDB v6.0
Method: targets predicted by MirTarget, scored from 50 to 100; a score above 80 is most likely real

Predicted targets, score 80 to 90 (51):
- ADAMTS6 (ADAM metallopeptidase with thrombospondin type 1 motif 6)
- AGBL2 (AGBL carboxypeptidase 2)
- ANK1 (ankyrin 1)
- AP2A1 (adaptor related protein complex 2 subunit alpha 1)
- ARK2N (arkadia (RNF111) N-terminal like PKA signaling regulator 2N)
- ASRGL1 (asparaginase and isoaspartyl peptidase 1)
- BAZ1A (bromodomain adjacent to zinc finger domain 1A)
- C20H3orf18 (chromosome 20 C3orf18 homolog)
- C21H11orf58 (chromosome 21 C11orf58 homolog)
- CAVIN1 (caveolae associated protein 1)
- CDC6 (cell division cycle 6)
- CLK3 (CDC like kinase 3)
- CXXC5 (CXXC finger protein 5)
- DCBLD2 (discoidin, CUB and LCCL domain containing 2)
- EBF2 (EBF transcription factor 2)
- ENOPH1 (enolase-phosphatase 1)
- FAM229A (family with sequence similarity 229 member A)
- FGL1 (fibrinogen like 1)
- FNIP1 (folliculin interacting protein 1)
- FOXN3 (forkhead box N3)
- GABRE (gamma-aminobutyric acid type A receptor subunit epsilon)
- GATM (glycine amidinotransferase)
- GPAM (glycerol-3-phosphate acyltransferase, mitochondrial)
- HECTD1 (HECT domain E3 ubiquitin protein ligase 1)
- KCNH7 (potassium voltage-gated channel subfamily H member 7)
- LASP1 (LIM and SH3 protein 1)
- LHFPL4 (LHFPL tetraspan subfamily member 4)
- LIN54 (lin-54 DREAM MuvB core complex component)
- LRRC4C (leucine rich repeat containing 4C)
- MBNL1 (muscleblind like splicing regulator 1)
- MIER3 (MIER family member 3)
- MOB1B (MOB kinase activator 1B)
- NTRK2 (neurotrophic receptor tyrosine kinase 2)
- OPTC (opticin)
- PAN3 (poly(A) specific ribonuclease subunit PAN3)
- PCDH8 (protocadherin 8)
- PHF21A (PHD finger protein 21A)
- PIF1 (PIF1 5'-to-3' DNA helicase)
- PLCXD2 (phosphatidylinositol specific phospholipase C X domain containing 2)
- PRMT5 (protein arginine methyltransferase 5)
- RAB5IF (RAB5 interacting factor)
- RICTOR (RPTOR independent companion of MTOR complex 2)
- RNGTT (RNA guanylyltransferase and 5'-phosphatase)
- SCN4B (sodium voltage-gated channel beta subunit 4)
- SMIM3 (small integral membrane protein 3)
- SPRED1 (sprouty related EVH1 domain containing 1)
- SYNM (synemin)
- TBC1D2 (TBC1 domain family member 2)
- TMEM14C (transmembrane protein 14C)
- TMEM72 (transmembrane protein 72)
- TRIM32 (tripartite motif containing 32)

Predicted targets, score 90 to 100 (10):
KLF12, SP4, FGF9, SLC39A8, MBD6, MYORG, PKP2, ZNF518A, TMEM245, ITSN2

Transcript models since retired from RefSeq, score 80 or more (158):
XM_003431951, XM_003434122, XM_003639620, XM_005617404, XM_005617441, XM_005618787, XM_005618788, XM_005618789, XM_005618790, XM_005618791, XM_005618792, XM_005621310, XM_005621311, XM_005621312, XM_005623733, XM_005623737, XM_005625148, XM_005625595, XM_005626859, XM_005626860, XM_005626861, XM_005626862, XM_005626959, XM_005626961, XM_005630916,
XM_005631099, XM_005631100, XM_005631101, XM_005631294, XM_005633076, XM_005633077, XM_005633078, XM_005634577, XM_005634579, XM_005634581, XM_005634582, XM_005634583, XM_005634584, XM_005634585, XM_005634586, XM_005635626, XM_005637680, XM_005637724, XM_005637726, XM_005639233, XM_005639235, XM_005639833, XM_014106336, XM_014106337, XM_014106546,
XM_014107737, XM_014108721, XM_014108722, XM_014108724, XM_014109028, XM_014109528, XM_014109995, XM_014110006, XM_014110007, XM_014110658, XM_014110761, XM_014110762, XM_014110764, XM_014112703, XM_014112704, XM_014112705, XM_014113039, XM_014113040, XM_014113058, XM_014113059, XM_014113124, XM_014113126, XM_014113128, XM_014114575, XM_014115027,
XM_014115225, XM_014115226, XM_014115227, XM_014115228, XM_014115230, XM_014115755, XM_014115841, XM_014115842, XM_014116119, XM_014117215, XM_014117216, XM_014117217, XM_014117471, XM_014117813, XM_014117816, XM_014117922, XM_014117923, XM_014118774, XM_014118775, XM_014118776, XM_014118777, XM_014118778, XM_014118779, XM_014118780, XM_014118781,
XM_014118782, XM_014118783, XM_014120049, XM_014120050, XM_014120051, XM_014120052, XM_014120053, XM_014120054, XM_014120055, XM_014120056, XM_014120057, XM_014120058, XM_014120059, XM_014120060, XM_014120731, XM_014120732, XM_014120733, XM_014120734, XM_014120735, XM_014120736, XM_014120737, XM_014120738, XM_014120739, XM_014120740, XM_014120741,
XM_014120742, XM_014120743, XM_014120762, XM_014121047, XM_014121050, XM_014121053, XM_014121055, XM_014121056, XM_014121058, XM_014121059, XM_014121061, XM_014121062, XM_014121063, XM_014121142, XM_014121143, XM_014121144, XM_014121145, XM_014121146, XM_014121147, XM_014121148, XM_014121149, XM_534241, XM_534320, XM_535673, XM_536335,
XM_545071, XM_545808, XM_843128, XM_847417, XM_850395, XM_854614, XM_856804, XM_861130

microRNA: cfa-miR-8885
